diencephalon morphogenesis (GO:0048852)
Mus musculus, miEAA, GO Annotations indirect mature

microRNAs (8):
mmu-miR-134-5p, mmu-miR-138-5p, mmu-miR-200c-3p, mmu-miR-21a-5p, mmu-miR-29b-3p, mmu-miR-494-3p, mmu-miR-706, mmu-miR-709
